Cell type: Memory CD8+ T cell, Lung, Lung Adenocarcinoma
Species: Homo sapiens
Database: CellMarker 2.0
Cell Ontology: CL:0000909
Papers: Single-cell RNA sequencing reveals the multi-cellular ecosystem in different radiological components of pulmonary part-solid nodules. Clinical and translational medicine 2022 (PMID 35184398)
Tissue: Lung
Condition: Lung Adenocarcinoma

Marker genes (2):
- ZNF683 (zinc finger protein 683): experiment (PMID 35184398)
- CXCR3 (C-X-C motif chemokine receptor 3): experiment (PMID 35184398)
